GO term: lipoprotein particle
Species: Rattus norvegicus
Database: Gene Ontology annotations
Description: A spherical particle containing non-covalently associated proteins and lipids. Examples are plasma lipoprotein particles which transport lipids in the blood or lymph.
Identifier: GO:1990777
Parent terms: is a protein-lipid complex
Child terms with annotated genes: plasma lipoprotein particle (20)
Aspect: cellular component
Evidence codes: ISO sequence orthology

Genes annotated directly (2):
- Apoe (apolipoprotein E): part of, ISO
- App (amyloid beta precursor protein): part of, ISO

Further genes annotated to more specific terms (18):
- Apoa1 (apolipoprotein A1)
- Apoa5 (apolipoprotein A5)
- Clu (clusterin)
- Apoh (apolipoprotein H)
- Apoc4 (apolipoprotein C4)
- Lcat (lecithin cholesterol acyltransferase)
- Pon1 (paraoxonase 1)
- Apoc1 (apolipoprotein C1)
- Pltp (phospholipid transfer protein)
- Apom (apolipoprotein M)
- Apoa2 (apolipoprotein A2)
- Apoa4 (apolipoprotein A4)
- Apoc3 (apolipoprotein C3)
- Pla2g7 (phospholipase A2 group VII)
- Apob (apolipoprotein B)
- Selenos (selenoprotein S)
- Apoc2 (apolipoprotein C2)
- Pcyox1 (prenylcysteine oxidase 1)
